Term: lymphoblastoma cell
Species: Homo sapiens
Database: TISSUES (Jensen lab), knowledge channel; confidence from 1 to 5
Description: A cell of any of several diseases of lymph nodes marked by the formation of tumorous masses composed of mature or immature lymphocytes.
Identifier: BTO:0000774
Aspect: BrendaTissueOBO

Genes annotated directly: confidence 4, UniProtKB-RC (5):
- EIF3A (eukaryotic translation initiation factor 3 subunit A)
- EXOSC9 (exosome component 9)
- BTG1 (BTG anti-proliferation factor 1)
- IFNAR2 (interferon alpha and beta receptor subunit 2)
- MAZ (MYC associated zinc finger protein)
